lipase inhibitor activity
Rattus norvegicus, Gene Ontology annotations

Binds to and stops, prevents or reduces the activity of a lipase, an enzyme that catalyzes of the hydrolysis of a lipid.

Identifier: GO:0055102
Parent terms: is a enzyme inhibitor activity
Child terms with annotated genes: phospholipase inhibitor activity (9)
Aspect: molecular function
Evidence codes: IBA biological aspect of ancestor; IDA direct assay; IEA electronic annotation; ISO sequence orthology

Genes annotated directly (4):
- Angptl3 (angiopoietin-like 3): enables, IEA; ISO
- Angptl4 (angiopoietin-like 4): enables, IBA; IEA; ISO
- Apoa1 (apolipoprotein A1): enables, IDA PMID:10419291
- Apoc3 (apolipoprotein C3): enables, IBA; ISO

Genes annotated directly: enables, ISO (4):
Apoa2 Apoc1 Apoc2 Faf2

Further genes annotated to more specific terms (7):
- Anxa1 (annexin A1)
- Anxa2 (annexin A2)
- Anxa3 (annexin A3)
- Anxa8 (annexin A8)
- Pinlyp (phospholipase A2 inhibitor and Ly6/Plaur domain containing)
- Ppt1 (palmitoyl-protein thioesterase 1)
- Snap91 (synaptosome associated protein 91)
